# bis(5'-nucleosyl)-tetraphosphatase (asymmetrical) activity

Organism: Rattus norvegicus
Source: Gene Ontology annotations
Aspect: molecular function
Evidence codes: IBA biological aspect of ancestor; IEA electronic annotation; ISO sequence orthology; ISS sequence or structural similarity

Catalysis of the reaction: P(1),P(4)-bis(5'-nucleosyl)tetraphosphate + H2O = NTP + NMP. Acts on bis(5'-guanosyl)-, bis(5'-xanthosyl)-, bis(5'-adenosyl)- and bis(5'-uridyl)-tetraphosphate.

Genes annotated directly (3):
- Enpp3 (ectonucleotide pyrophosphatase/phosphodiesterase 3): enables, ISS (has input P(1),P(3)-bis(5'-adenosyl) triphosphate(4-); has input P(1),P(4)-bis(5'-guanosyl) tetraphosphate(4-)); ISS; IEA; ISO
- Gars1 (glycyl-tRNA synthetase 1): enables, ISS; ISO
- Nudt2 (nudix hydrolase 2): enables, IEA; ISS; IBA; ISO

Identifier: GO:0004081
Parent terms: is a bis(5'-nucleosyl)-tetraphosphatase activity
